Organism: Homo sapiens
Source: Rat Genome Database disease ontology annotations
Evidence codes: IAGP association of genotype and phenotype

Genes annotated directly (1):
- TPH2 (tryptophan hydroxylase 2): IAGP from ClinVar; IAGP from ClinVar PMID:25741868 | susceptibility, IAGP from OMIM

Disease: Attention Deficit-Hyperactivity Disorder 7
Identifier: DOID:9002656
Synonyms: ADHD7
Parent terms: is a attention deficit hyperactivity disorder
